# HP_UNILATERAL_CLEFT_PALATE

Organism: Homo sapiens
Source: MSigDB 2026.2.Hs, Human Phenotype Ontology

Unilateral cleft palate

Members (25):
- AMOTL1 (angiomotin like 1)
- ARHGAP29 (Rho GTPase activating protein 29)
- ARHGEF38 (Rho guanine nucleotide exchange factor 38)
- ASXL1 (ASXL transcriptional regulator 1)
- BMP4 (bone morphogenetic protein 4)
- CDH1 (cadherin 1)
- CDH11 (cadherin 11)
- COBLL1 (cordon-bleu WH2 repeat protein like 1)
- DHRS3 (dehydrogenase/reductase 3)
- DLG1 (discs large MAGUK scaffold protein 1)
- DLX4 (distal-less homeobox 4)
- EXOC3L2 (exocyst complex component 3 like 2)
- GDF11 (growth differentiation factor 11)
- HYAL2 (hyaluronidase 2)
- IRF6 (interferon regulatory factor 6)
- KAT5 (lysine acetyltransferase 5)
- MED12 (mediator complex subunit 12)
- MED16 (mediator complex subunit 16)
- MSX1 (msh homeobox 1)
- NECTIN1 (nectin cell adhesion molecule 1)
- PDGFRA (platelet derived growth factor receptor alpha)
- PTCH1 (patched 1)
- RIC1 (RIC1 partner of RAB6A GEF complex)
- SUMO1 (small ubiquitin like modifier 1)
- TP63 (tumor protein p63)

Exact source: HP:0100334
